Organism: Homo sapiens
Source: Harmonizome dataset GeneSigDB Published Gene Signatures
Set type: PubMedID
Association: gene-PubMedID associations by PubMedID of publication reporting gene signature
Measurement: association by data aggregation

Genes (45):
- CPAP (centrosome assembly and centriole elongation protein)
- COL4A2 (collagen type IV alpha 2 chain)
- ESCO1 (establishment of sister chromatid cohesion N-acetyltransferase 1)
- COX18 (cytochrome c oxidase assembly factor COX18)
- CHST3 (carbohydrate sulfotransferase 3)
- ABCB6 (ATP binding cassette subfamily B member 6 (LAN blood group))
- SLCO4A1 (solute carrier organic anion transporter family member 4A1)
- SGSH (N-sulfoglucosamine sulfohydrolase)
- PIGK (phosphatidylinositol glycan anchor biosynthesis class K)
- GALNT4 (polypeptide N-acetylgalactosaminyltransferase 4)
- ZNF396 (zinc finger protein 396)
- ESR1 (estrogen receptor 1)
- ADRB1 (adrenoceptor beta 1)
- SMURF2 (SMAD specific E3 ubiquitin protein ligase 2)
- ACVR1B (activin A receptor type 1B)
- MCM4 (minichromosome maintenance complex component 4)
- JRKL (JRK like)
- LNPK (lunapark, ER junction formation factor)
- GET1 (guided entry of tail-anchored proteins factor 1)
- LGI4 (leucine rich repeat LGI family member 4)
- GPHB5 (glycoprotein hormone subunit beta 5)
- HS3ST3B1 (heparan sulfate-glucosamine 3-sulfotransferase 3B1)
- OGG1 (8-oxoguanine DNA glycosylase)
- TRPV5 (transient receptor potential cation channel subfamily V member 5)
- SLC6A6 (solute carrier family 6 member 6)
- ATG5 (autophagy related 5)
- ARFGAP3 (ARF GTPase activating protein 3)
- SRF (serum response factor)
- SEC14L4 (SEC14 like lipid binding 4)
- GAA (alpha glucosidase)
- FLNA (filamin A)
- AURKB (aurora kinase B)
- FST (follistatin)
- RAPGEF2 (Rap guanine nucleotide exchange factor 2)
- LILRA5 (leukocyte immunoglobulin like receptor A5)
- C5orf22 (chromosome 5 open reading frame 22)
- RAPGEF1 (Rap guanine nucleotide exchange factor 1)
- ZNF592 (zinc finger protein 592)
- ACTL6A (actin like 6A)
- PLCB2 (phospholipase C beta 2)
- STX6 (syntaxin 6)
- MAPK12 (mitogen-activated protein kinase 12)
- CDC42EP4 (CDC42 effector protein 4)
- PIGN (phosphatidylinositol glycan anchor biosynthesis class N)
- PRAM1 (PML-RARA regulated adaptor molecule 1)

Gene list: 18166798-Figure2
Study: PMID:18166798
Link: http://genesigdb.org/genesigdb/signaturedetail.jsp?signatureId=18166798-Figure2
